Organism: Mus musculus
Source: Gene Ontology annotations
Aspect: molecular function
Evidence codes: IDA direct assay

Genes annotated directly (1):
- Polr1e (polymerase (RNA) I polypeptide E): enables, IDA PMID:8641287

GO term: RNA polymerase I general transcription initiation factor binding
Binding to an RNA polymerase I transcription factor, a protein required to initiate or regulate transcription by RNA polymerase I.
Identifier: GO:0001179
Parent terms: is a general transcription initiation factor binding
